Set: Fetal Development-L1-AFP ALB Positive Cells
Species: Homo sapiens
Database: Enrichr library Azimuth 2023
Set type: marker genes of a cell type
Resource: https://azimuth.hubmapconsortium.org/

Genes (9):
APOC3, APOA2, AFP, ITIH2, FGG, ALB, KNG1, AHSG, VTN
